# lung

Organism: Sus scrofa
Source: TISSUES (Jensen lab), knowledge channel; confidence from 1 to 5
Aspect: BrendaTissueOBO

One of the usually paired compound saccular thoracic organs that constitute the basic respiratory organ of air-breathing vertebrates.

Genes annotated directly: confidence 4, UniProtKB-RC (27):
- AMCF-II (alveolar macrophage-derived chemotactic factor-II)
- ANXA1 (annexin A1)
- BPIFA1 (BPI fold containing family A member 1)
- C7 (complement C7)
- CBR2 (carbonyl reductase 2)
- CD163 (CD163 molecule)
- CDC42 (cell division cycle 42)
- CXCL8 (C-X-C motif chemokine ligand 8)
- CYBA (cytochrome b-245 alpha chain)
- CYBB (cytochrome b-245 beta chain)
- DYNLT4 (dynein light chain Tctex-type 4)
- EDNRA (endothelin receptor type A)
- EGR2 (early growth response 2)
- ENPP6 (ectonucleotide pyrophosphatase/phosphodiesterase 6)
- FASTKD4 (FASTK mitochondrial RNA regulator 4)
- FBN1 (fibrillin 1)
- GALNT1 (polypeptide N-acetylgalactosaminyltransferase 1)
- IL1A (interleukin 1 alpha)
- IL5 (interleukin 5)
- ITGB6 (integrin subunit beta 6)
- LOC100739163 (glutathione S-transferase P-like)
- LOC110255206 (tryptase-like)
- MCT7 (tryptase)
- PTGR1 (prostaglandin reductase 1)
- SFTPA1 (surfactant protein A1)
- TBXAS1 (thromboxane A synthase 1)
- TGFB2 (transforming growth factor beta 2)

Further genes annotated to more specific terms (1):
OBP

Identifier: BTO:0000763
Parent terms: is a respiratory system
Child terms with annotated genes: bronchoalveolar system (1)
